Phenotype: meiotic anaphase I
Species: Drosophila melanogaster
Database: FlyBase phenotype annotations (phenotypic class, or the anatomical structure affected)

Genes whose perturbation gives this phenotype (6):
- mei(2)yh92: mei(2)yh92<1> (male) PMID:15126399
- asl (asterless): asl<1> (male) PMID:9700163; asl<unspecified> PMID:9700163
- ms(1)RD7 (male sterile (1) RD7): ms(1)RD7<1> (male) PMID:413701
- ms(1)244 (male sterile (1) 244): ms(1)244<1> PMID:413701
- Syx13 (Syntaxin 13): Syx13<ff16> (male) PMID:11732848
- c(3)G (crossover suppressor on 3 of Gowen): c(3)G<unspecified> PMID:11642126
